Organism: Homo sapiens
Source: Harmonizome dataset TISSUES Text-mining Tissue Protein Expression Evidence Scores
Set type: tissue
Association: protein-tissue associations from automated text-mining of biomedical literature
Measurement: association by text-mining

Genes (39):
- PDE5A (phosphodiesterase 5A)
- GRK1 (G protein-coupled receptor kinase 1)
- GUCY2C (guanylate cyclase 2C)
- NPR1 (natriuretic peptide receptor 1)
- NOS3 (nitric oxide synthase 3)
- SHC4 (SHC adaptor protein 4)
- FUT2 (fucosyltransferase 2 (H blood group))
- CSN3 (casein kappa)
- DECR1 (2,4-dienoyl-CoA reductase 1)
- PRKG1 (protein kinase cGMP-dependent 1)
- CRYGD (crystallin gamma D)
- EDN1 (endothelin 1)
- CBS (cystathionine beta-synthase)
- GZMM (granzyme M)
- CILK1 (ciliogenesis associated kinase 1)
- HRH3 (histamine receptor H3)
- NPR3 (natriuretic peptide receptor 3)
- CTH (cystathionine gamma-lyase)
- HMOX2 (heme oxygenase 2)
- CASK (calcium/calmodulin dependent serine protein kinase)
- SRY (sex determining region Y)
- BCR (BCR activator of RhoGEF and GTPase)
- SARS1 (seryl-tRNA synthetase 1)
- FBXO17 (F-box protein 17)
- ETV3 (ETS variant transcription factor 3)
- SIRPA (signal regulatory protein alpha)
- EDNRA (endothelin receptor type A)
- ALLC (allantoicase)
- KCNA1 (potassium voltage-gated channel subfamily A member 1)
- MAEA (macrophage erythroblast attacher, E3 ubiquitin ligase)
- ITGA2 (integrin subunit alpha 2)
- GCH1 (GTP cyclohydrolase 1)
- SLC18A3 (solute carrier family 18 member A3)
- HRH1 (histamine receptor H1)
- PDE4A (phosphodiesterase 4A)
- NPPC (natriuretic peptide C)
- VIP (vasoactive intestinal peptide)
- MBTPS1 (membrane bound transcription factor peptidase, site 1)
- PTPN3 (protein tyrosine phosphatase non-receptor type 3)

Set: common penile artery
The artery that serves blood to the penis. It subdivides into three arteries, the bulbourethral artery, the dorsal artery of the penis and the cavernosal artery. (BRENDA Tissue and Enzyme Source Ontology, BTO_0005085)
